# SEC63

Organism: Saccharomyces cerevisiae
Source: Enrichr library PPI Hub Proteins
Set type: proteins that physically interact with the named protein or belong to its complex
Resource: http://amp.pharm.mssm.edu/X2K

Genes (177):
231403, AAP1, ACF2, ACT1, ANP1, APA2, ARF51F, ARO1, ASF1, ASR1, ATP25, BDS1, BRE1, CBR1, CCT6, CDC19, CDC53, CDC73, CDH1, CG15275, CHO1, COG3, CPT1, CRM1, CTF4,
CTR2, CUTF, CYC8, CYS3, CYS4, DIA2, DUS1, DUS3, ECM29, ELF1, EMC5, ENO1, ENO2, ERG11, ERG25, ERJ5, ERP1, ERP2, ERR1, ERV25, ERV29, FAR1, FIP1, GAP1, GCN2,
GLT1, GSTK1, GWT1, HEM12, HSPA5, IDH2, IDP3, ILV1, IML1, IRE1, ISM1, ISW1, KAR2, KCS1, KEL1, MAGEA6, MCC, MEC3, MES1, MLH2, MLP1, MLP2, MON2, MRF1, MRH4,
MRP51, MTR4, MYO2, NIP100, NPL3, OCA1, OLE1, OPY1, ORM2, OSH2, PAC11, PCD1, PET123, PFK26, PGK1, PHD1, PHLDA3, PHO84, PHO86, PIF1, PIS1, PRO2, PRP8, PRT1, PTP4A3,
PYK2, REI1, RIF1, RPL15A, RPL15B, RPL22A, RPN3, RPN5, RRP6, RSC4, RTT103, SAC1, SCS7, SEC24, SEC61, SEC61A1, SEC61B, SEC62, SEC66, SEC7, SEC72, SEM1, SHP1, SHR3, SKG3,
SLN1, SMC1, SND3, SNT1, SPC1, SPC2, SPF1, SPO14, SRO9, SSA1, SSA2, SSB1, SSE1, SSZ1, STB6, STE24, SWC3, SWC5, SWD3, SWI5, SWP1, SWR1, TAZ1, TDH3, TEF1,
TFC1, THO2, TIF34, TIF35, TLOC1, TOR1, TSC11, UBC7, UBP10, URA2, URB1, UTP13, UTP23, VHS3, VIP1, VMA2, VMA4, VPS35, VPS69, WBP1, XRS2, YAP1, YEF3, YOP1, YPK9,
YPT53, ZIP1
